Organism: Homo sapiens
Source: Gene Ontology annotations
Aspect: cellular component
Evidence codes: IBA biological aspect of ancestor; IDA direct assay; IEA electronic annotation; ISS sequence or structural similarity

Genes annotated directly (7):
- RBM44 (RNA binding motif protein 44): located in, ISS; IEA
- UNC119 (unc-119 lipid binding chaperone): is active in, IBA | located in, IDA PMID:23535298
- RAB35 (RAB35, member RAS oncogene family): located in, IDA PMID:16950109
- KLHDC8B (kelch domain containing 8B): is active in, IBA | located in, IDA PMID:20107318
- CD34 (CD34 molecule): located in, IDA (part of outer root sheath cell) PMID:7525669
- MICAL1 (microtubule associated monooxygenase, calponin and LIM domain containing 1): located in, IDA PMID:28230050
- TEX14: is active in, IBA | located in, ISS; IEA

Genes annotated directly: located in, IDA (29):
ANAPC7, EML4, KLHL4, CDC7, EPB41, RMDN3, TUBB3, TUBB, TUBB1, TUBB4A, TUBB2B, KIAA1143, SEPTIN2, PCIF1, DPYSL2, BIRC5, ARL13B, KLHL22, MTUS2, IFT43, SEPTIN9, PHLPP2, TPX2, TUBB2A, KIF18A,
APC2, DCTN1, COPS2, TUBB8

GO term: intercellular bridge
A direct connection between the cytoplasm of two cells that is formed following the completion of cleavage furrow ingression during cell division. They are usually present only briefly prior to completion of cytokinesis. However, in some cases, such as the bridges between germ cells during their development, they become stabilised.
Identifier: GO:0045171
Parent terms: is a cellular anatomical structure
